cerebellum structural organization (GO:0021589)
Mus musculus, miEAA, GO Annotations indirect mature

microRNAs (4):
mmu-miR-181b-5p, mmu-miR-26a-5p, mmu-miR-425-5p, mmu-miR-758-3p
